Organism: Homo sapiens
Source: DISEASES (Jensen lab), knowledge channel; confidence from 1 to 5

Genes annotated directly: confidence 5, MedlinePlus (25):
TERC TINF2 IVD ABCA3 SFTPA1 TGFB1 RTEL1 MICA DKC1 PARN HLA-DRB1 FAM13A STN1 SFTPC TOLLIP AKAP13 DPP9 ELMOD2 TERT DSP ATP11A SFTPA2 MUC5B MAPT TLR3

Term: interstitial lung disease 1
An interstitial lung disease characterized by a progressive remodeling of the alveolar interstitium that has material basis in heterozygous mutation in the SFTPA1 gene on chromosome 10q22.
Identifier: DOID:0060941
Synonyms: ILD1; SFTPA1-RELATED CONDITION
Parent terms: is a autosomal dominant disease; is a autosomal recessive disease; is a interstitial lung disease
